dsbs
Homo sapiens, Harmonizome dataset Phosphosite Textmining Biological Term Annotations

Set type: biological term
Association: protein-biological term associations by occurrence of biological term in abstracts of publications describing phosphosite on protein
Measurement: association by text-mining

Genes (52):
ACACA, AKT1, APLF, ATF2, ATM, ATR, CBX1, CDK1, CHD4, CHEK1, CHEK2, DCLRE1C, EXO1, FUS, H2AX, H3C1, HERC2, MDM4, MRE11, MVP, NABP2, NBN, NHEJ1, NSD2, PNKP,
POLM, POLR2A, PRKAA1, PRKDC, RAD17, RAD51, RAD9A, RB1, RBBP8, RNF20, RNF40, RPA2, SETMAR, SMC1A, SP1, STT3A, TDP1, TLK1, TOPBP1, TP53, TP53BP1, TRIM28, UIMC1, VCP, XRCC3,
XRCC4, XRCC6
